Transcription factor: DMRTA2 (DMRT like family A2)
Species: Homo sapiens
Database: ChEA3 tissue library, upper GI
Content: genes co-expressed with the factor in samples of this tissue

Co-expressed genes (300):
RP11-295P9.2 CXorf58 RP11-471L13.3 HAS3 DCP1B AC073264.10 YES1P1 RP11-374M1.9 HSPD1P11 NUP133 RP11-667M19.1 RBP4 HMGN1P38 BRCA1 CTAGE8 GTF3C2 SLC9B1 AC005094.2 PRR13P2 CHRNA6 RP4-583P15.14 RPSAP6 C12orf56 TCAP RPL21P104
RPL5P5 OVOL2 WNT10A RPS4XP15 UGT3A1 PBX4 SCN5A BTN2A2 RPL21P5 ANO9 RIBC1 EDARADD LDLRAP1 LIME1 CSNK1G2 TMEM223 RP11-445P17.5 RPL37AP8 DRG2 NFRKB KIRREL1 ZDHHC11 LTO1 RP11-252I14.1 PDLIM1
RP11-1319K7.1 RP11-195E2.2 NIPSNAP2 SLC1A3 DIPK1C RPLP1P13 NADK2 KATNAL2 WBP2NL FGD3 RP11-745A24.2 KCNK12 GIT1 SLC16A13 ARHGEF19 GPR141 TOP3BP1 FAM124B R3HDML TUBG1 H2BC7 GRIN2D FBXO6 ADK LPCAT1
PIGX RCC1 SUN3 RP11-261C10.7 FERMT1 ARMC2 CCT6A DMGDH ANKRD20A1 VAX2 TBXAS1 ZNF587P1 CC2D2B GJA3 CCT5 AL021546.6 HOXD11 LAMB3 RP11-989E6.13 NEK2P4 XRCC6P2 HMX1 SLC9A3P2 TEX19 POTEF
SLC4A3 RPS10P2 RP11-244F12.1 H2AC8 YWHAZP2 AC002366.3 SSTR5 SSU72L2 HOXD13 BOP1 KRT9 HNRNPA3P12 LYARP1 COL17A1 PFKP PLK1 SPDYE1 IQCJ-SCHIP1 ULBP3 FSCN1 RBM45 EGFR YBX1P2 SSU72L5 CCT5P2
TMIGD2 ANXA2P1 AJUBA RP11-146E13.5 TBCE TLX1 APOBEC3C SNRPFP1 CYSLTR2 RP11-159J3.1 RP11-262H14.5 SCD RP11-577H5.5 IMPA1 NUP54 PKM ACTBP1 KRT8P14 FAAH ZNF335 LRRC8D MYBL2 SLC16A1 PRDM12 ACAP2
PAX7 EIF5A HNRNPA3P9 ALX4 RP5-961K14.1 FIBCD1 ALG11 LHX3 SRP9P1 TIGD3 XRCC6P5 HOXD12 C1QL4 CDH3 RANP6 FXYD6-FXYD2 NHS AATF SCDP1 HMGA1P1 SLC7A5 GAPDHP58 SLC25A5P5 ANKH HDGF
KLK14 KRT8P18 UBQLN4P1 HNRNPA1P8 ANLN TSSK6 PKMP5 CHCHD2P8 ZNF491 ELOVL6 ACTBP2 RP11-447H19.1 CDC25B ACTL8 GEMIN8P4 YWHAZP4 EIF4A1P7 KRT8P13 CAD MTX1LP MCM7 NRG1 RP11-61N20.3 PSPHP1 GAPDHP38
GOT2 RP11-630I5.1 HIF1AN SEPTIN14 HSPD1P5 ACTG1P11 ACTG1P2 CHCHD2P2 GAPDHP69 SPANXC CAV1 CEP55 RP11-540B6.2 GAPDHP65 ABHD17AP4 PSME2P2 RP11-603B24.2 HOXC13 TAB2 HNRNPA3P10 AHCY ARTN DUSP5P1 AC005336.4 NOP9
RANP1 AC097711.1 CAPG ALG1L6P PM20D2 HSPE1P3 PTPRZ1 SLC16A6 HOXC10 KPNA2 OTOGL FAM53A VOPP1 RP11-815J4.7 SAPCD2 WNT7B KLK9 KRT8P48 FOXM1 NECAB2 POTEKP KCNJ5-AS1 EEF1A1P16 KRT74 OR2AG2
WNT3A PPIAP9 RPL7AP58 CTPS1 GJA1 CHCHD2 NOLC1 TUBB2BP1 CTD-2033A16.2 GPC1 RP4-641G12.4 PADI3 GAPDHP29 KLK6 GCFC2 PRPS1P2 RP11-5P18.10 FAM201B ANKRD13A KRT8P7 RP11-500M8.7 RNPS1 TSSK5P DCTN5 ITGA6
ACTG1P19 EIF5AP4 MRPL38 SRPK1 CCDC137 CSE1L RP11-571M6.15 RPL12P2 PRR13 NSUN2 RANGAP1 SLC25A5 MGAT5B NUCLEOLIN SNX5P1 HMGA1P8 SMYD2 PCNA PUS7 YBX1 POLD2P1 PILRA MYOF ZNF17 MTMR1
